GO term: regulation of exocytic insertion of neurotransmitter receptor to postsynaptic membrane
Species: Homo sapiens
Database: Gene Ontology annotations
Description: Any process that modulates the frequency, rate or extent of exocytic fusion of neurotransmitter receptor containing vesicles into the postsynaptic membrane.
Identifier: GO:0099145
Parent terms: is a regulation of exocytosis; is a regulation of protein transport; is a regulation of biological quality; is a regulation of receptor localization to synapse; is a regulation of protein localization to cell periphery; is a regulation of protein localization to membrane
Regulates: regulates exocytic insertion of neurotransmitter receptor to postsynaptic membrane
Aspect: biological process
Evidence codes: IEA electronic annotation

Genes annotated directly (1):
- CPLX1 (complexin 1): involved in, IEA
